Organism: Homo sapiens
Source: Enrichr library BioPlex 2017
Set type: proteins that physically interact with the named protein or belong to its complex
Resource: http://bioplex.hms.harvard.edu/

Genes (65):
ALG10, ALG8, APOB, ARL6IP5, ARV1, ATP9A, B3GAT3, CAV1, CDS1, CHPT1, DPY19L1, DSG4, ELOVL2, ELOVL5, EXTL2, FITM2, FLVCR1, GET1, GHITM, GPHRA, INPPL1, KDELR3, LMBR1, MANEAL, MBOAT7,
MFSD12, MFSD8, MT-CO1, MTX3, NDUFB3, ORMDL1, ORMDL2, ORMDL3, PIGW, RAB4A, RAB5IF, SACM1L, SC5D, SERINC1, SGPP1, SLC16A10, SLC19A2, SLC22A5, SLC25A46, SLC25A51, SLC26A2, SLC29A1, SLC35B2, SLC35F5, SLC46A1,
SLC61A1, SLC9A6, SURF4, SYNGR2, TLCD4, TM9SF2, TMEM115, TMEM184B, TMEM242, TMEM67, TMEM87A, TMPPE, YIPF4, ZDHHC21, ZDHHC6

Gene set: SLC22A9
